Organism: Homo sapiens
Source: ChEA3 tissue library, lymphatic
Content: genes co-expressed with the factor in samples of this tissue

Co-expressed genes (300):
FZD1, FGFR1, DUOX2, VWA3B, ADAMTS12, ADARB1, NLRP5, DNAH5, CTBP2, IGDCC3, SPRY4, WDR87, PRDM16, CNTN6, PDCD6IPP1, ALDH1L2, RAD23B, ETV5, FOXRED2, UBE2H, BTRC, RMP64, ADGRL2, GALNT5, TLR3,
C1orf87, SOX2, SPRED1, COL8A2, DNAH2, RAB7B, MAP4K3, TSHZ1, KIRREL1, HOMER1, PTPN12, KIAA1958, GRIA2, TSHZ3, PSG3, BMP7, INHBA, MYL7, LGALS9C, KIR2DS1, KLHL38, SLC6A2, ITGAD, GJB2, AHCYL1,
ABCC8, GIT1, MLC1, TVP23C-CDRT4, FLG2, CTD-2623N2.3, KRT40, GLIS3, REG4, KCNT2, CLCNKB, HYDIN, TMEM178A, TRIM32, AC092933.4, CYP2W1, DYNC2H1, AKAP5, UBQLN1, IL36B, IGHVII-20-3, CHST10, ARMC3, ACVR1B, CYP1B1,
GNAS, NUP210L, SPARC, BNC2, ODAD2P1, TM7SF3, FRG2B, OR8H2, CLEC9A, CLN6, XKRYP7, BACH1, DNAH12, ANTXR1, RTL9, YTHDF1, PIWIL2, TNPO1P1, EPHB3, ATP13A3, GOLGA6C, ARFGEF2, SLCO4C1, PTH2R, PLAGL1,
LRFN5, GXYLT2, SH3RF3, ROBO1, FAM228A, TBX4, OR6V1, CHGB, FRAS1, AMBN, AC008522.1, DCBLD2, KIR3DS1, RPL35P2, RP11-420K14.3, MTNR1B, CYCSP32, IFNA5, LTV1P1, RP11-544M22.3, KIF26B, POLR1A, AC062016.2, TRAJ4, MIPEPP1,
CTB-10G5.1, RP4-673D20.5, TRAJ17, ILDR2, CHRNB3, RP11-142L1.3, SVOPL, CT55, GOLGA6D, NXF3, RP11-109M19.4, NDUFA8P1, KLF3P1, AP000662.9, CEP192, IGKV1D-16, RP11-378G13.2, SDHDP2, RPL26P35, BCLAF1P2, RP11-212D19.5, LVRN, OR9A4, SYT6, RP11-807E13.2,
RP5-1073F15.1, PXT1, SFRP4, CYCSP55, COL1A2, MYL12BP2, RP11-491H9.4, KRT39, AC016894.1, MKI67P1, RP11-883G10.1, POGLUT3, UBE2CP2, IL17RD, OR56A4, PRSS33, TRAJ30, SHISAL1, RP11-708L7.9, RP11-314N13.10, MTND3P1, RP4-631H13.6, RP11-428L21.2, COL5A2, RP11-417N10.5,
ART1, TEAD1, AC010522.1, LAMC2, RP1-223H12.5, CCDC77, RP3-342P20.2, CTB-134H23.2, ZIM3, COL1A1, UMOD, AC013267.1, PRY, SPAG17, ZSWIM2, CDH10, LGALS9B, TRAJ10, CNKSR1, TUBB4BP2, ZNF519P4, AC006195.2, MTX1LP, SCN1A, VEGFA,
GDPD4, RPS17P5, EGFR, SH3PXD2B, SERPINB7, GART, RPS4XP14, SLC6A19, RP11-573M3.3, RP11-77K12.7, AANAT, NBPF6, RGS22, ABCB11, TPBG, RBBP8P1, RP11-46H11.2, OR10J3, DNAI3, EXTL1, SEMA3C, RSPH10B2, FOXF1, CKAP5, AL132640.1,
IGKV2D-29, GABRP, EIF2S2P5, AP001258.5, RP11-357E16.1, AL355480.2, SCARB2, ROS1, STRA8, RP11-300D11.3, RP11-792A8.3, ADAM21P1, AMIGO3, BACE1, TFDP3, PPM1D, RP11-15P13.1, MAMLD1, GBP6, PPP1R13B, EEIG2, DDX42, IGF2BP1, RP1-27O5.3, SNAI2,
HMGN1P36, GABRB2, OR51A4, POU5F1P6, GPR173, OR2A12, PRMT8, RP5-1022E24.6, TRAJ8, BNIP3P27, KRT42P, RASAL2, AL590762.11, KIR2DL5A, C11orf87, FBN3, FNDC1, NONOP2, ANGPT1, KRT8P34, UPF3AP3, RPL34P6, RHOT1, RP11-588L15.1, NCKAP5,
CPNE4, MC3R, SUSD5, MTND4P23, OR1S2, MEGF11, NECAP1, OR8S1, LPAR3, SPANXN5, RLIMP1, CCDC38, FRMD7, ZNF326, NPR2, HRH1, ESYT2, KIR2DL5B, HNRNPUL2-BSCL2, NUBP1, CALCR, DEFB119, CTBP2P4, TBX22, HMGN1P3

Transcription factor: GLI3 (GLI family zinc finger 3)
